# Guanabenz acetate

Organism: Homo sapiens
Source: DSigDB
Evidence: approved drug, ChEMBL activity

Targets (1):
- KCNH2 (potassium voltage-gated channel subfamily H member 2): Potency 1412.5 nM
